activation of GTPase activity
Xenopus laevis, Gene Ontology annotations

Any process that initiates the activity of an inactive GTPase through the replacement of GDP by GTP.

Identifier: GO:0090630
Parent terms: is a positive regulation of GTPase activity
Aspect: biological process
Evidence codes: IMP mutant phenotype

Genes annotated directly (1):
- dvl2.L (dishevelled segment polarity protein 2 L homeolog): acts upstream of or within, IMP PMID:18552847
